Organism: Canis lupus familiaris
Source: Gene Ontology annotations
Aspect: biological process
Evidence codes: IEA electronic annotation

Genes annotated directly: involved in, IEA (4):
PTBP1, ID2, TCF23, ZBED6

Further genes annotated to more specific terms (16):
- BHLHE41 (basic helix-loop-helix family member e41)
- DKK1 (dickkopf WNT signaling pathway inhibitor 1)
- DNMT1 (DNA methyltransferase 1)
- EREG (epiregulin)
- FOXO4 (forkhead box O4)
- FRS2 (fibroblast growth factor receptor substrate 2)
- GSK3A (glycogen synthase kinase 3 alpha)
- HEY1 (hes related family bHLH transcription factor with YRPW motif 1)
- HEY2 (hes related family bHLH transcription factor with YRPW motif 2)
- NFATC1 (nuclear factor of activated T cells 1)
- NFATC2 (nuclear factor of activated T cells 2)
- NFATC3 (nuclear factor of activated T cells 3)
- NOTCH1 (notch receptor 1)
- PDCD4 (programmed cell death 4)
- SMAD4 (SMAD family member 4)
- TMEM119 (transmembrane protein 119)

GO term: negative regulation of muscle cell differentiation
Any process that stops, prevents, or reduces the frequency, rate or extent of muscle cell differentiation.
Identifier: GO:0051148
Synonyms: down regulation of muscle cell differentiation; down-regulation of muscle cell differentiation; downregulation of muscle cell differentiation
Parent terms: is a negative regulation of cell differentiation; is a regulation of muscle cell differentiation
Regulates: negatively regulates muscle cell differentiation
Child terms with annotated genes: negative regulation of smooth muscle cell differentiation (9); negative regulation of striated muscle cell differentiation (7)
